Organism: Homo sapiens
Source: Enrichr library Elsevier Pathway Collection
Set type: genes taking part in a curated pathway
Resource: http://www.transgene.ru/disease-pathways/

Genes (35):
- MTOR (mechanistic target of rapamycin kinase)
- DDIT4 (DNA damage inducible transcript 4)
- IRS2 (insulin receptor substrate 2)
- INSR (insulin receptor)
- RPS6KB1 (ribosomal protein S6 kinase B1)
- TSC1 (TSC complex subunit 1)
- LDLR (low density lipoprotein receptor)
- SREBF1 (sterol regulatory element binding transcription factor 1)
- NCOA3 (nuclear receptor coactivator 3)
- RPS6 (ribosomal protein S6)
- SGK1 (serum/glucocorticoid regulated kinase 1)
- NCOA2 (nuclear receptor coactivator 2)
- DEPTOR (DEP domain containing MTOR interacting protein)
- GSK3B (glycogen synthase kinase 3 beta)
- SLC2A4 (solute carrier family 2 member 4)
- EIF4EBP1 (eukaryotic translation initiation factor 4E binding protein 1)
- ACLY (ATP citrate lyase)
- IRS1 (insulin receptor substrate 1)
- NCOA1 (nuclear receptor coactivator 1)
- TBC1D4 (TBC1 domain family member 4)
- AKT1 (AKT serine/threonine kinase 1)
- NR3C1 (nuclear receptor subfamily 3 group C member 1)
- INS (insulin)
- EIF4E (eukaryotic translation initiation factor 4E)
- RHEB (Ras homolog, mTORC1 binding)
- PIK3R1 (phosphoinositide-3-kinase regulatory subunit 1)
- DDIT4L (DNA damage inducible transcript 4 like)
- CREB1 (cAMP responsive element binding protein 1)
- FASN (fatty acid synthase)
- GYS2 (glycogen synthase 2)
- ACACB (acetyl-CoA carboxylase beta)
- CREBBP (CREB binding lysine acetyltransferase)
- TSC2 (TSC complex subunit 2)
- EP300 (EP300 lysine acetyltransferase)
- MLST8 (MTOR associated protein MLST8)

Set: Glucocorticoids in Insulin Resistance in Skeletal Muscles
